Organism: Homo sapiens
Source: DisGeNET, all sources
Class: Mental or Behavioral Dysfunction

Score 0.1 to 0.3 (3):
ATP7B, GRN, NAGLU

Score below 0.1, mostly text-mined (5):
- AVP (arginine vasopressin)
- AVPR1A (arginine vasopressin receptor 1A)
- CSH1 (chorionic somatomammotropin hormone 1)
- CSH2 (chorionic somatomammotropin hormone 2)
- ERCC6 (ERCC excision repair 6, chromatin remodeling factor)

Disease: Hypersexuality state
UMLS: C0312420
